PMC6138936-13059 2018 1512 MOESM2 ESM.xlsx-MXE H1- MSC-Gene-symbol MSC
Homo sapiens, Enrichr library Rummagene transcription factors

Study: PMC6138936
Set type: gene sets mined from supplementary tables of open-access papers
Resource: https://rummagene.com/

Genes (303):
GULP1, NDC1, ARHGAP22, RHBDD2, FCGRT, GIT2, PHYKPL, TMEM87B, DGUOK, SYTL2, MARK3, LRP8, EIF4G1, INIP, USP6, GSDME, SMPD4, TNC, ACSL4, DCP2, ITGB3BP, PKP4, NPRL3, COX6B1, NOP56,
CERT1, TMEM14DP, DENND5B, RAPH1, RWDD3, AUTS2, MBP, TPD52L1, PLAA, SF1, NMT1, TPT1P8, ABHD12, GRIA4, HFE, EPB41L2, MFF, PCDHA11, SNRPN, PSMA3, SNURF, RCOR3, PRDM2, PHLDB1, BTBD7,
PTK2, CYB5B, OCIAD2, STAT6, YIPF2, YPEL5, FBLN1, DECR2, IFFO2, AFMID, ANXA2P2, EPB41, TMX2, EPB41L3, CLINT1, DTX2, HDAC11, CAST, CKLF, TMEM59, RPS8, THYN1, MARK2, COL1A1, RNFT1,
MKKS, CYRIB, NAB1, FDPS, MBD1, ARHGAP39, HDAC10, FXN, PLEKHA2, CELF1, ACSL3, SLC22A17, SMC4, TPM2, ZNF267, ENAH, USP39, HDAC6, NDE1, RPL36A, NOMO2, DLG1, RFC4, TRAK1, HDAC7,
HSDL1, FOXM1, MBNL1, CCDC90B, OFD1, UTY, PDGFRA, BPTF, CTBP2, SPATS2L, TPM1, CA5B, COL8A1, MATN3, DDHD2, RBPMS, NOMO3, CIZ1, ARPP19, TSPAN4, ESYT2, NDUFV3, RPAIN, MND1, MYO1B,
SPAG1, DLGAP4, TYK2, JARID2, CTSC, NASP, ETV6, FGFR1, TPP1, PFDN1, CBX3, GMPR2, CASK, SLC9D1, MCRIP2, WAPL, USP32, ZNF836, BIN1, SH3KBP1, FBRSL1, FTH1, MGST3, LCMT1, COA8,
NOMO1, BAZ2A, AKR1A1, TMPO, DNM1L, TMEM161B, ARHGEF40, DCAF6, TRIM65, SLC4A8, FCHSD1, RAC1, CD44, RAP1GDS1, PRKD2, TRPC1, PGPEP1, AUP1, HMGCS1, SEC31A, DPY19L4, BAZ2B, TRAM1, TRAF5, PCED1A,
ARHGAP10, U2AF1L4, CTNND1, PI4KB, FN1, CD47, ABI1, TSTD2, PPIP5K2, NCOR2, ACTN1, SLC35B1, SANBR, TPST1, EBPL, CCM2, TRIM36, DEF8, SEC24B, FAM228B, NUMB, NLGN4Y, SPTBN1, HMGA1, TANGO2,
CHKA, NR1H3, LRRFIP2, ZNF841, AP2S1, PHLDB2, TMEM14B, EMSY, PTPDC1, ASPH, KLF7, EPS15L1, CADM1, FLT1, SBNO1, NMRAL1, ATXN2, SECISBP2, PIK3R3, NUDT6, RHOT1, MITD1, MGRN1, AFG3L2, DFFA,
PPHLN1, ATP6V1H, BTRC, COL4A2, FKBP5, SLC66A2, SIN3B, HCFC1R1, U2AF1, SRSF3, ESCO2, DNMT3B, SKA2, SEMA4F, MAN2B2, MTA1, COASY, FASTK, STYXL1, FXR1, NHSL1, KIF13A, SFXN5, VIM, MIER1,
METTL26, SHOC2, POLL, RPN1, PIKFYVE, ANXA2, SELENOP, VEZT, TPT1, PLOD2, CDC25C, TMEM14C, EGLN1, REXO2, VCAN, TMEM14EP, AMT, ZFYVE27, JMJD1C, TBC1D32, LYRM1, CCSER2, PRUNE1, SMCHD1, TFDP2,
SLC30A6, GPC2, RBM33, ANK3, PKIG, SIVA1, HDHD5, CREM, ATP5F1C, TMEM198, NLGN4X, LTBP1, NFATC4, HAUS4, CSNK1A1, MLLT10, TXNDC11, SPAST, FAXDC2, SIGIRR, RALGPS2, BCR, ANKRD11, RPS24, RAB34,
MTG1, STK25, TXNRD1
